# methylcrotonoyl-CoA carboxylase complex

Organism: Rattus norvegicus
Source: Gene Ontology annotations
Aspect: cellular component
Evidence codes: IBA biological aspect of ancestor; IEA electronic annotation; ISO sequence orthology; ISS sequence or structural similarity

A protein complex capable of methylcrotonoyl-CoA carboxylase activity. In mammals, it is a mitochondrial complex comprising a dodecamer of 6 alpha and 6 beta subunits: MCCC-alpha has a covalently bound biotin essential for the ATP-dependent carboxylation; MCCC-beta possesses carboxyltransferase activity which presumably is essential for binding to 3-methylcrotonyl-CoA.

Genes annotated directly (2):
- Mccc1 (methylcrotonyl-CoA carboxylase subunit 1): part of, ISS; ISO
- Mccc2 (methylcrotonyl-CoA carboxylase subunit 2): part of, ISS; IBA; IEA; ISO

Identifier: GO:1905202
Parent terms: is a catalytic complex
